# AACGACA

Organism: Mus musculus
Source: miEAA, miRBase Seed family mature

microRNAs (1):
mmu-miR-196a-1-3p
